# Dopa-Responsive Dystonia

Organism: Homo sapiens
Source: DisGeNET, all sources
Class: Disease or Syndrome

Score 0.3 or more (3):
- GCH1 (GTP cyclohydrolase 1)
- TH (tyrosine hydroxylase)
- SPR (sepiapterin reductase)

Score 0.1 to 0.3 (1):
- NIF3L1 (NGG1 interacting factor 3 like 1)

Score below 0.1, mostly text-mined (24):
HPD, SLC6A3, PRKN, SLC18A2, SGCE, KLK3, ATM, CTSC, DDC, DRD2, DRD3, TOR1A, GNAL, ATXN3, PAH, PARK3, PLAG1, PROS1, NPEPPS, CIT, PSAT1, SOX6, IGAN1, MTG1

UMLS: C1851920
